Hyperoxaluria
Homo sapiens, Harmonizome dataset DisGeNET Gene-Disease Associations

Increased excretion of oxalates in the urine. (Human Phenotype Ontology, HP_0003159)

Link: https://www.disgenet.org/browser/0/1/0/C0020500
Set type: disease
Association: gene-disease associations curated from genetic association studies
Measurement: genetic association by data aggregation from genome-wide association and other genetic association studies

Genes (48):
- ABCB1 (ATP binding cassette subfamily B member 1)
- ABCC1 (ATP binding cassette subfamily C member 1 (ABCC1 blood group))
- ABCG2 (ATP binding cassette subfamily G member 2 (JR blood group))
- AGT (angiotensinogen)
- AGXT (alanine--glyoxylate aminotransferase)
- AHSA1 (activator of HSP90 ATPase activity 1)
- AIMP2 (aminoacyl tRNA synthetase complex interacting multifunctional protein 2)
- APPBP2 (amyloid beta precursor protein binding protein 2)
- AR (androgen receptor)
- ARLN (allregulin)
- CCL2 (C-C motif chemokine ligand 2)
- CCL5 (C-C motif chemokine ligand 5)
- CRK (CRK proto-oncogene, adaptor protein)
- DECR1 (2,4-dienoyl-CoA reductase 1)
- GRAP2 (GRB2 related adaptor protein 2)
- GRHPR (glyoxylate and hydroxypyruvate reductase)
- HAO1 (hydroxyacid oxidase 1)
- HAO2 (hydroxyacid oxidase 2)
- HAVCR1 (hepatitis A virus cellular receptor 1)
- HOGA1 (4-hydroxy-2-oxoglutarate aldolase 1)
- IL6 (interleukin 6)
- KYAT3 (kynurenine aminotransferase 3)
- MAPK1 (mitogen-activated protein kinase 1)
- MAPK14 (mitogen-activated protein kinase 14)
- NFKB1 (nuclear factor kappa B subunit 1)
- NLRP3 (NLR family pyrin domain containing 3)
- NRK (Nik related kinase)
- PEX1 (peroxisomal biogenesis factor 1)
- POLDIP2 (DNA polymerase delta interacting protein 2)
- PRKCA (protein kinase C alpha)
- PRKCB (protein kinase C beta)
- PRRT2 (proline rich transmembrane protein 2)
- PTX3 (pentraxin 3)
- RAP1A (RAP1A, member of RAS oncogene family)
- RBMXL1 (RBMX like 1)
- RNF19A (ring finger protein 19A, RBR E3 ubiquitin protein ligase)
- RUNX2 (RUNX family transcription factor 2)
- SAT1 (spermidine/spermine N1-acetyltransferase 1)
- SLC26A1 (solute carrier family 26 member 1)
- SLC26A6 (solute carrier family 26 member 6)
- SLC36A1 (solute carrier family 36 member 1)
- SLC38A1 (solute carrier family 38 member 1)
- SMUG1 (single-strand-selective monofunctional uracil-DNA glycosylase 1)
- SPP1 (secreted phosphoprotein 1)
- TBC1D9 (TBC1 domain family member 9)
- TGFB1 (transforming growth factor beta 1)
- TNF (tumor necrosis factor)
- XDH (xanthine dehydrogenase)
